Gene class: Unfavorable prognostic genes in Breast Invasive Carcinoma (TCGA)
Species: Homo sapiens
Database: Human Protein Atlas

Genes (399):
- AARS1: (potential, p 7.91e-4)
- ABCC9: (potential, p 9.88e-4)
- ABHD12: (potential, p 5.88e-4)
- ACAD8: (potential, p 7.51e-4)
- ACSM2B: (potential, p 4.32e-4)
- ADAM15: (potential, p 1.18e-4)
- ADGRG1: (potential, p 5.40e-4)
- ADK: (validated, p 8.76e-5)
- AFDN: (potential, p 4.57e-5)
- AFG1L: (potential, p 4.59e-4)
- AIMP1: (potential, p 1.48e-6)
- AIMP2: (potential, p 4.46e-4)
- AKR1E2: (potential, p 7.72e-4)
- ALDH18A1: (potential, p 5.36e-4)
- ALG3: (potential, p 2.34e-4)
- ALOX15: (potential, p 7.12e-5)
- ANKRD49: (potential, p 1.21e-4)
- ANO6: (potential, p 7.82e-5)
- AP3S1: (potential, p 1.85e-4)
- AP5S1: (potential, p 7.04e-4)
- APOO: (potential, p 5.70e-4)
- APOOL: (potential, p 6.52e-5)
- ARB2A: (potential, p 7.31e-4)
- ARFGEF3: (potential, p 2.11e-4)
- ARID1B: (potential, p 1.01e-5)
- ARMC1: (potential, p 4.65e-4)
- ARPC2: (potential, p 5.24e-4)
- ASAH2B (N-acylsphingosine amidohydrolase 2B): (potential, p 6.12e-4)
- ATG4A (autophagy related 4A cysteine peptidase): (potential, p 5.50e-6)
- ATG5: (potential, p 3.13e-4)
- ATOX1: (potential, p 9.60e-4)
- ATP5F1B: (potential, p 2.93e-4)
- ATP5PF: (potential, p 5.28e-4)
- ATP6AP1 (ATPase H+ transporting accessory protein 1): (potential, p 4.41e-5)
- ATP6V0D1: (potential, p 5.28e-4)
- ATP6V1E1: (potential, p 2.94e-4)
- ATP6V1H: (potential, p 4.98e-5)
- ATPSCKMT (ATP synthase c subunit lysine N-methyltransferase): (potential, p 1.37e-5)
- BCAP31: (potential, p 2.96e-5)
- BCLAF1: (potential, p 2.68e-4)
- BFSP1: (potential, p 9.99e-5)
- BIK: (potential, p 6.00e-4)
- BNIP3: (potential, p 7.92e-4)
- BOLA2-SMG1P6: (potential, p 1.60e-4)
- BPNT2: (potential, p 4.19e-4)
- BRCC3 (BRCA1/BRCA2-containing complex subunit 3): (potential, p 6.91e-4)
- BRIX1: (potential, p 6.98e-4)
- BZW2: (potential, p 6.42e-4)
- C11orf24: (potential, p 7.04e-4)
- C17orf67: (potential, p 7.69e-4)
- C1GALT1C1: (potential, p 6.95e-4)
- C2CD2: (potential, p 2.64e-4)
- C8orf33: (potential, p 2.07e-4)
- C8orf76: (potential, p 7.27e-6)
- CALM2 (calmodulin 2): (potential, p 8.50e-4)
- CCZ1B: (potential, p 3.34e-4)
- CD163L1: (potential, p 1.07e-4)
- CD164: (potential, p 9.91e-4)
- CD24: (potential, p 2.01e-7)
- CD99L2: (potential, p 8.55e-4)
- CDC40: (potential, p 1.59e-4)
- CDH13: (potential, p 9.77e-4)
- CEL (carboxyl ester lipase): (potential, p 6.68e-4)
- CENPW: (potential, p 1.26e-4)
- CERS4: (potential, p 9.34e-4)
- CHCHD4: (potential, p 8.93e-4)
- CHCHD7: (potential, p 7.63e-4)
- CLEC3A: (potential, p 6.08e-5)
- CLN3: (potential, p 7.19e-5)
- CMC1: (potential, p 3.85e-4)
- CMTM4: (potential, p 2.21e-6)
- COMTD1: (potential, p 6.78e-4)
- COPS4: (potential, p 1.12e-5)
- COPS5: (potential, p 4.36e-5)
- COX7B: (potential, p 2.68e-4)
- CPPED1: (potential, p 1.14e-4)
- CPT1A: (potential, p 7.37e-5)
- CSNK1A1 (casein kinase 1 alpha 1): (potential, p 8.62e-4)
- CTSA: (potential, p 9.10e-4)
- CWC15: (potential, p 6.78e-4)
- CYB561: (potential, p 1.97e-4)
- CYC1: (potential, p 1.83e-4)
- CYP4B1: (potential, p 4.65e-4)
- DCTPP1: (potential, p 7.95e-6)
- DERL1: (potential, p 3.03e-4)
- DERPC: (potential, p 3.14e-4)
- DHPS: (potential, p 1.40e-4)
- DLG3 (discs large MAGUK scaffold protein 3): (potential, p 4.84e-5)
- DOCK9: (potential, p 6.27e-4)
- DOLPP1: (potential, p 4.37e-4)
- DOP1B: (potential, p 1.67e-4)
- DSTN: (potential, p 2.63e-4)
- DSTYK: (potential, p 2.85e-4)
- DYNLT1: (potential, p 1.35e-5)
- ECHDC3: (potential, p 4.36e-4)
- EEF1E1: (potential, p 1.99e-4)
- EFTUD2 (elongation factor Tu GTP binding domain containing 2): (potential, p 7.91e-4)
- EI24: (potential, p 9.46e-4)
- EIF3B: (potential, p 2.85e-4)
- EIF3H: (potential, p 4.29e-4)
- ELOC: (potential, p 1.34e-4)
- ELP1: (potential, p 9.67e-5)
- EMC2 (ER membrane protein complex subunit 2): (potential, p 2.25e-5)
- ENC1: (potential, p 6.04e-4)
- ENDOD1: (potential, p 5.25e-4)
- ENO1: (potential, p 6.67e-4)
- ENSA (endosulfine alpha): (potential, p 7.74e-4)
- ENY2: (potential, p 9.02e-4)
- EPB41L4B: (potential, p 6.88e-5)
- EPHX1: (potential, p 8.17e-4)
- ESRP1: (potential, p 1.17e-4)
- EXOC1: (potential, p 3.37e-4)
- FABP6: (potential, p 6.40e-4)
- FAM174B: (potential, p 1.90e-4)
- FAM234B: (potential, p 2.88e-4)
- FARSB (phenylalanyl-tRNA synthetase subunit beta): (potential, p 7.22e-4)
- FBXL18: (potential, p 9.93e-4)
- FBXO41: (potential, p 6.68e-4)
- FIBCD1: (potential, p 5.55e-4)
- FIG4: (potential, p 3.43e-4)
- FTSJ1: (potential, p 4.53e-4)
- FUT3: (potential, p 3.59e-4)
- GABRQ: (potential, p 9.58e-5)
- GARS1 (glycyl-tRNA synthetase 1): (potential, p 1.64e-4)
- GDI1: (potential, p 6.13e-6)
- GGCT (gamma-glutamylcyclotransferase): (potential, p 4.28e-4)
- GPAA1: (potential, p 4.02e-4)
- GPN3: (potential, p 5.55e-4)
- GPR107: (potential, p 2.04e-4)
- GPR108: (potential, p 3.92e-4)
- GPR157: (potential, p 7.51e-4)
- GRHL2 (grainyhead like transcription factor 2): (potential, p 3.29e-4)
- GRK4: (potential, p 2.48e-4)
- GRPEL1: (potential, p 3.25e-4)
- GSK3A: (potential, p 5.27e-4)
- GSTA4 (glutathione S-transferase alpha 4): (potential, p 8.90e-4)
- GTF2H5 (general transcription factor IIH subunit 5): (potential, p 9.36e-4)
- GTPBP4: (potential, p 9.90e-4)
- HBS1L: (potential, p 8.02e-5)
- HCAR1: (potential, p 2.90e-4)
- HCCS: (potential, p 6.04e-5)
- HDAC2: (potential, p 2.58e-4)
- HESX1: (potential, p 8.27e-4)
- HINT3: (potential, p 8.74e-4)
- HLCS: (potential, p 5.56e-4)
- HSD11B2: (potential, p 2.89e-4)
- HSPH1: (potential, p 7.11e-4)
- HTATIP2: (potential, p 6.40e-4)
- ICMT: (potential, p 6.16e-4)
- ICOSLG (inducible T cell costimulator ligand): (potential, p 6.31e-4)
- INPP5A: (potential, p 3.33e-5)
- IQSEC1: (potential, p 5.55e-4)
- KCNE2: (potential, p 8.11e-4)
- KHDC1: (potential, p 8.35e-4)
- LAPTM4B: (potential, p 7.64e-4)
- LATS1: (potential, p 2.51e-4)
- LIMCH1: (potential, p 4.86e-6)
- LRATD2: (potential, p 7.14e-5)
- LRP11: (potential, p 7.20e-7)
- LRRC14B (leucine rich repeat containing 14B): (potential, p 4.55e-4)
- LRRC3: (potential, p 8.38e-4)
- LSG1: (potential, p 8.25e-4)
- LSM1: (potential, p 7.04e-4)
- LSM3: (potential, p 4.06e-4)
- LTV1: (potential, p 4.50e-4)
- LYRM2: (potential, p 4.54e-4)
- MAL2: (potential, p 4.68e-5)
- MAPK10: (potential, p 1.58e-4)
- MARS1: (potential, p 3.61e-6)
- MAT2A: (potential, p 9.80e-4)
- MCTS1: (potential, p 1.07e-5)
- METTL5: (potential, p 4.17e-4)
- MGAT4A: (potential, p 1.80e-4)
- MIOS: (potential, p 5.59e-4)
- MLX (MAX dimerization protein MLX): (potential, p 5.77e-4)
- MORC4: (potential, p 2.09e-4)
- MORF4L2: (potential, p 2.18e-4)
- MOSPD1: (potential, p 4.18e-4)
- MPC1: (potential, p 4.03e-4)
- MPHOSPH10: (potential, p 6.03e-4)
- MRPL1: (potential, p 8.11e-4)
- MRPL13: (potential, p 2.29e-4)
- MRPL18: (potential, p 2.43e-5)
- MRPL36: (potential, p 9.99e-4)
- MRPL39: (potential, p 2.45e-4)
- MRPS17: (potential, p 3.22e-4)
- MRPS2: (potential, p 4.24e-4)
- MRPS28: (potential, p 6.58e-4)
- MRPS9: (potential, p 2.18e-4)
- MRRF: (potential, p 2.00e-4)
- MTDH: (potential, p 5.34e-4)
- MTFR1: (potential, p 1.13e-4)
- MTRF1L (mitochondrial translation release factor 1 like): (potential, p 1.74e-5)
- MXI1: (potential, p 4.48e-4)
- NAAA: (potential, p 8.34e-4)
- NALF2: (potential, p 1.76e-5)
- NANOS1: (potential, p 8.36e-6)
- NCAPD3: (potential, p 5.09e-4)
- NCBP2: (potential, p 2.18e-4)
- NCOA2: (potential, p 7.41e-4)
- NDRG1: (potential, p 7.24e-4)
- NDUFAB1: (potential, p 8.25e-5)
- NDUFAF6: (potential, p 8.05e-5)
- NDUFB3: (potential, p 8.73e-4)
- NDUFS1: (potential, p 9.66e-4)
- NECAP1: (potential, p 2.77e-4)
- NECTIN4: (potential, p 3.01e-4)
- NIF3L1: (potential, p 1.09e-4)
- NIPA2 (NIPA magnesium transporter 2): (potential, p 8.09e-4)
- NKAP: (potential, p 9.37e-6)
- NOL3: (potential, p 9.43e-4)
- NQO2 (N-ribosyldihydronicotinamide:quinone dehydrogenase 2): (potential, p 6.87e-4)
- NRBP1: (potential, p 1.51e-4)
- NRK: (potential, p 5.10e-5)
- NSMCE2: (potential, p 3.87e-4)
- NUP43: (potential, p 4.37e-5)
- OCRL: (potential, p 2.08e-6)
- OSBPL2: (potential, p 1.53e-4)
- OTUD6B: (potential, p 1.86e-4)
- P4HA1: (potential, p 3.34e-4)
- P4HA2: (potential, p 5.63e-4)
- PABIR2: (potential, p 4.25e-4)
- PAGE2B (PAGE family member 2B): (potential, p 9.98e-4)
- PAK6: (potential, p 7.25e-5)
- PANX1: (potential, p 5.48e-4)
- PCDHB8: (potential, p 3.21e-4)
- PCMT1 (protein-L-isoaspartate (D-aspartate) O-methyltransferase): (validated, p 5.19e-7)
- PCSK2: (potential, p 6.50e-4)
- PCSK7: (potential, p 7.58e-4)
- PDCD2: (potential, p 4.07e-5)
- PDK3: (potential, p 2.69e-5)
- PDP1 (pyruvate dehydrogenase phosphatase catalytic subunit 1): (potential, p 2.63e-5)
- PDSS2: (validated, p 4.97e-5)
- PDXP: (potential, p 1.84e-4)
- PDZD11: (potential, p 2.53e-4)
- PELO: (potential, p 1.38e-5)
- PERP: (potential, p 8.66e-4)
- PGAM1 (phosphoglycerate mutase 1): (potential, p 5.65e-4)
- PGK1: (potential, p 4.66e-7)
- PHAX: (potential, p 3.86e-4)
- PHKB: (potential, p 8.26e-4)
- PHLDA3: (potential, p 3.81e-4)
- PHYH: (potential, p 1.00e-4)
- PIGP: (potential, p 8.41e-4)
- PIGU: (potential, p 1.58e-4)
- PLEKHB2: (potential, p 6.00e-4)
- PLPP2: (potential, p 5.64e-4)
- PLXND1 (plexin D1): (potential, p 7.57e-5)
- PMM2: (potential, p 7.71e-5)
- PNO1 (partner of NOB1 homolog): (potential, p 2.44e-4)
- PPFIA3: (potential, p 5.65e-4)
- PPP4C: (potential, p 9.40e-4)
- PRDX1: (potential, p 1.03e-4)
- PRDX4: (potential, p 8.09e-4)
- PRIM1: (potential, p 2.28e-4)
- PRKAB2: (potential, p 7.91e-4)
- PROM2: (potential, p 3.62e-4)
- PSCA: (potential, p 7.14e-4)
- PSMB1: (potential, p 2.34e-5)
- PSMD10: (validated, p 2.38e-4)
- PSMD14: (potential, p 1.51e-4)
- PSMD7: (potential, p 4.09e-4)
- PSPH: (potential, p 6.03e-4)
- PTGES3: (potential, p 1.54e-4)
- PTK2: (potential, p 9.28e-4)
- PXDNL: (potential, p 1.92e-5)
- QPRT: (potential, p 4.34e-5)
- RAB3GAP2: (potential, p 3.13e-5)
- RAB40C: (potential, p 2.52e-4)
- RBM4B: (potential, p 6.43e-4)
- REEP5: (potential, p 4.74e-4)
- REPS1: (potential, p 2.84e-5)
- RETREG2: (potential, p 8.28e-4)
- RGS3: (potential, p 2.68e-4)
- RIOX2 (ribosomal oxygenase 2): (potential, p 4.45e-5)
- RMDN1: (potential, p 8.98e-4)
- RNF139: (potential, p 8.12e-4)
- RPGRIP1L: (potential, p 6.22e-4)
- RRBP1: (potential, p 6.70e-4)
- RTL8B: (potential, p 9.46e-5)
- RTL8C: (potential, p 9.45e-6)
- RTN3: (potential, p 6.44e-5)
- RTN4IP1: (potential, p 8.33e-5)
- RWDD2B: (potential, p 2.16e-4)
- SAR1A: (potential, p 8.09e-4)
- SBDS: (potential, p 1.82e-4)
- SCAF8: (potential, p 2.34e-4)
- SDC1: (potential, p 7.54e-5)
- SDHA: (potential, p 8.39e-4)
- SEC13: (potential, p 9.84e-4)
- SEC22A: (potential, p 1.41e-4)
- SEC61G: (potential, p 2.43e-5)
- SEMA4G: (potential, p 2.28e-4)
- SERAC1: (potential, p 4.14e-4)
- SERINC1: (potential, p 6.18e-4)
- SETMAR: (potential, p 8.11e-4)
- SHARPIN (SHANK associated RH domain interactor): (potential, p 9.31e-4)
- SHCBP1 (SHC binding and spindle associated 1): (potential, p 3.59e-4)
- SHMT2: (potential, p 1.86e-4)
- SIM2: (potential, p 1.44e-4)
- SLC16A2: (potential, p 2.75e-4)
- SLC19A1: (potential, p 8.84e-4)
- SLC20A2: (potential, p 3.13e-4)
- SLC25A14: (potential, p 2.06e-4)
- SLC25A5: (potential, p 4.66e-4)
- SLC35A2: (potential, p 1.15e-6)
- SLC35C1: (potential, p 3.55e-4)
- SLC35F5 (solute carrier family 35 member F5): (potential, p 3.24e-5)
- SLC35H1: (potential, p 6.26e-4)
- SLC37A1: (potential, p 2.37e-4)
- SLC38A7: (potential, p 2.80e-5)
- SMS: (potential, p 5.47e-4)
- SNX3: (potential, p 5.83e-5)
- SNX9: (potential, p 8.10e-4)
- SOCS4: (potential, p 3.91e-4)
- SPDYC: (potential, p 6.77e-5)
- SPIN2B: (potential, p 4.62e-4)
- SPINDOC: (potential, p 1.70e-4)
- SPINK8: (potential, p 6.76e-4)
- SQOR: (potential, p 4.58e-5)
- SRGAP1: (potential, p 9.56e-4)
- SRP9: (potential, p 4.99e-4)
- SRPRA: (potential, p 4.42e-4)
- SRPRB: (potential, p 3.02e-4)
- SRXN1: (potential, p 2.75e-4)
- ST6GALNAC4: (potential, p 1.26e-4)
- STEEP1: (potential, p 3.67e-4)
- STIP1: (potential, p 1.98e-4)
- STK3: (potential, p 6.91e-4)
- STRBP: (potential, p 2.10e-4)
- SURF4: (potential, p 9.06e-4)
- SWT1: (potential, p 6.22e-4)
- SYNJ2: (potential, p 5.33e-6)
- SYTL2 (synaptotagmin like 2): (potential, p 2.77e-4)
- TAGLN2: (potential, p 8.62e-6)
- TATDN1: (potential, p 3.69e-4)
- TBC1D20: (potential, p 6.20e-4)
- TBP: (potential, p 5.17e-4)
- TBPL1: (potential, p 4.23e-5)
- TCP1: (potential, p 8.80e-5)
- TDRKH: (potential, p 9.18e-4)
- TFB1M: (potential, p 1.97e-4)
- THOC2: (potential, p 7.09e-4)
- TIMM23: (potential, p 8.68e-4)
- TIMM8A: (potential, p 9.16e-5)
- TM2D2: (potential, p 3.70e-5)
- TMBIM6: (potential, p 4.47e-4)
- TMC7: (potential, p 9.52e-6)
- TMED3: (potential, p 6.22e-5)
- TMED7-TICAM2: (potential, p 6.58e-4)
- TMEM242: (potential, p 8.77e-6)
- TMEM41A: (potential, p 1.16e-4)
- TMEM70: (potential, p 2.12e-4)
- TOR1B: (potential, p 6.46e-4)
- TP53I11: (potential, p 2.14e-4)
- TPD52: (potential, p 2.39e-5)
- TPD52L2: (potential, p 4.71e-4)
- TRMT2B: (potential, p 2.78e-5)
- TSLIG3B: (potential, p 4.65e-4)
- TSPAN31: (potential, p 4.56e-4)
- TUBA1B: (potential, p 7.53e-5)
- TULP4: (potential, p 9.08e-4)
- TXNDC9: (potential, p 7.44e-4)
- UBA5: (potential, p 1.41e-4)
- UBE2A: (potential, p 2.69e-5)
- UBE2G1: (potential, p 6.40e-4)
- UBE2V2: (potential, p 8.07e-4)
- UBL4A: (potential, p 7.12e-4)
- UBQLN2: (potential, p 9.10e-4)
- ULBP2: (potential, p 1.75e-5)
- UNC50: (potential, p 7.67e-4)
- UNC93B1: (potential, p 6.68e-4)
- UQCC4: (potential, p 9.58e-4)
- UTP23 (UTP23 small subunit processome component): (potential, p 9.06e-5)
- VAPB: (potential, p 7.38e-5)
- VDAC1: (potential, p 1.46e-5)
- VPS26C (VPS26 endosomal protein sorting factor C): (potential, p 3.75e-4)
- VTA1: (potential, p 5.37e-5)
- WIPI2: (potential, p 5.38e-4)
- WNT7B: (potential, p 3.55e-4)
- WT1: (potential, p 5.96e-4)
- WWOX: (potential, p 2.07e-4)
- XPOT (exportin for tRNA): (potential, p 9.88e-4)
- XRCC4: (potential, p 2.40e-5)
- ZDHHC9: (potential, p 6.29e-5)
- ZFAND2A: (potential, p 8.57e-4)
- ZFHX3: (potential, p 1.24e-4)
- ZIC2: (potential, p 5.13e-6)
- ZMIZ1: (potential, p 1.72e-4)
- ZNF32: (potential, p 2.37e-4)
- ZNF443: (potential, p 3.90e-4)
- ZNF485: (potential, p 1.32e-4)
- ZNF750: (potential, p 1.36e-4)
- ZNF75D: (potential, p 1.26e-5)
- ZNF765: (potential, p 7.07e-4)
- ZNF888: (potential, p 3.42e-4)
- ZSWIM1 (zinc finger SWIM-type containing 1): (potential, p 5.79e-4)
- ZSWIM3: (potential, p 5.29e-5)
- ZUP1: (potential, p 1.77e-4)
